SNX2 (Homo sapiens): relations recorded in curated interaction databases

SNX2 interacts with ACVR1B (BioGRID/HPRD) [PMID 11279102]; ACVR2B (BioGRID/HPRD) [PMID 11279102]; ANKFY1 (BioGRID) [PMID 34079125, 35831314]; ANP32E (BioGRID) [PMID 22863883]; APP (IntAct) [PMID 32814053]; ARF6 (BioGRID) [PMID 34079125]; ARL6IP1 (IntAct/BioGRID) [PMID 32296183]; ATG7 (BioGRID) [PMID 22863883]; ATG9A (BioGRID) [PMID 34369648]; ATP6V1C1 (BioGRID) [PMID 22863883]; AURKB (BioGRID) [PMID 31586073]; B3GAT1 (BioGRID) [PMID 34079125]; BAP1 (BioGRID) [PMID 35446349]; BIRC3 (BioGRID) [PMID 30948266]; BMP6 (BioGRID) [PMID 33961781]; BORCS6 (BioGRID) [PMID 34079125]; C11orf42 (IntAct/BioGRID) [PMID 26186194, 28514442, 33961781]; C1orf122 (BioGRID) [PMID 21988832]; C1orf87 (IntAct/BioGRID) [PMID 28514442, 33961781]; C9orf78 (BioGRID) [PMID 35241646]; CABCOCO1 (BioGRID) [PMID 33961781]; CASTOR3P (IntAct/BioGRID) [PMID 26186194, 28514442, 33961781]; CCDC8 (BioGRID) [PMID 24711643]; CDC5L (IntAct/BioGRID) [PMID 20467437]; CDH1 (BioGRID) [PMID 25468996].
SNX2 interacts with CENPQ (IntAct/BioGRID) [PMID 32296183]; CFTR (IntAct) [PMID 36012204]; CIT (BioGRID) [PMID 31586073]; COPS5 (BioGRID) [PMID 31950832]; CSNK2B (IntAct/BioGRID) [PMID 21988832]; CTPS1 (BioGRID) [PMID 26344197]; CTTN (BioGRID) [PMID 22863883]; CUX2 (BioGRID) [PMID 33961781]; CYB5A (IntAct/BioGRID) [PMID 28514442]; CYLD (BioGRID) [PMID 31762063]; CYP1A1 (IntAct/BioGRID) [PMID 26186194, 28514442]; DCTN1 (BioGRID) [PMID 35831314]; DDB1 (BioGRID) [PMID 26344197]; DEFB136 (BioGRID) [PMID 33961781]; DLD (IntAct/BioGRID) [PMID 29128334]; DNAJB11 (BioGRID) [PMID 35271311]; DNAJB6 (BioGRID) [PMID 33961781]; DNAJC5 (BioGRID) [PMID 33957083]; DNM2 (IntAct) [PMID 32814053]; DNM3 (IntAct/BioGRID) [PMID 26186194, 28514442, 33961781]; DUSP10 (IntAct/BioGRID) [PMID 21988832]; DYNLT2B (IntAct/BioGRID) [PMID 28514442, 33961781]; ECPAS (BioGRID) [PMID 35271311]; EGFR (BioGRID/HPRD) [PMID 9819414, 24797263]; EGLN3 (BioGRID) [PMID 26972000].
SNX2 interacts with ENOPH1 (BioGRID) [PMID 26344197]; EPHA5 (IntAct/BioGRID) [PMID 35384245]; ERC1 (BioGRID) [PMID 26344197]; ERP44 (BioGRID) [PMID 26344197]; ESR2 (BioGRID) [PMID 29509190]; FAM114A2 (BioGRID) [PMID 35831314]; FAM221A (IntAct/BioGRID) [PMID 26186194, 28514442, 33961781]; FAM90A1 (BioGRID) [PMID 26186194]; FBXL13 (BioGRID) [PMID 29348145]; FGFR1 (IntAct/BioGRID) [PMID 35384245]; FGFR4 (IntAct/BioGRID) [PMID 35384245]; FHIP1A (IntAct/BioGRID) [PMID 34882091]; FLT4 (IntAct/BioGRID) [PMID 35384245]; FNBP1 (BIND/IntAct/BioGRID) [PMID 11438682, 14596906]; FOXL1 (IntAct/BioGRID) [PMID 25609649]; FSCN1 (BioGRID) [PMID 31298480]; GBF1 (BioGRID) [PMID 31519766]; GDAP1 (IntAct) [PMID 32814053]; GNAO1 (BioGRID) [PMID 33961781]; GNAT2 (BioGRID) [PMID 26186194]; GSK3A (BioGRID) [PMID 36779422]; GSK3B (BioGRID) [PMID 36779422]; GSPT1 (BioGRID) [PMID 22863883]; GSPT2 (BioGRID) [PMID 22863883]; H3-3A (BioGRID) [PMID 22863883].
SNX2 interacts with H3-3B (BioGRID) [PMID 22863883]; HENMT1 (IntAct/BioGRID) [PMID 28514442, 33961781]; HGS (BioGRID) [PMID 26344197]; HIRIP3 (BioGRID) [PMID 22863883]; HNRNPL (BioGRID) [PMID 28611215]; HOOK3 (BioGRID) [PMID 28718761]; HTT (IntAct) [PMID 32814053]; HYOU1 (BioGRID) [PMID 33961781]; IFITM3 (BioGRID) [PMID 34709727]; IGF1R (IntAct/BioGRID) [PMID 35384245]; IGFBPL1 (BioGRID) [PMID 33961781]; IGH (BioGRID) [PMID 33961781]; IKBIP (BioGRID) [PMID 35271311]; IMPDH2 (BioGRID) [PMID 26344197]; INSR (BioGRID/HPRD) [PMID 9819414]; INTS13 (BioGRID) [PMID 26344197, 35831314]; KCTD10 (BioGRID) [PMID 31280863]; KIF14 (BioGRID) [PMID 31586073]; KLHL1 (BioGRID) [PMID 33961781]; KRT18 (BioGRID) [PMID 34079125]; KRT19 (BioGRID) [PMID 34079125]; LAMC1 (IntAct/BioGRID) [PMID 21988832]; LAMP2 (BioGRID) [PMID 34079125]; LAMP3 (BioGRID) [PMID 34079125]; LAMTOR1 (BioGRID) [PMID 34079125].
SNX2 interacts with LEPR (BioGRID/HPRD) [PMID 9819414]; LRRN2 (HPRD) [PMID 11438682]; MAN2B1 (BioGRID) [PMID 26344197]; MAPT (IntAct) [PMID 26269332, 35063084]; MARCKS (BioGRID) [PMID 34079125]; MET (HPRD) [PMID 15546961]; METTL3 (BioGRID) [PMID 35831314]; MRPL42 (BioGRID) [PMID 33961781]; MTIF3 (IntAct/BioGRID) [PMID 32296183]; MTM1 (BioGRID) [PMID 25659891, 28675297]; NCBP1 (BioGRID) [PMID 26344197]; NFYC (BioGRID) [PMID 21988832]; NIBAN2 (BioGRID) [PMID 22863883]; NR2C2 (BioGRID) [PMID 30463901]; NRBP1 (BioGRID) [PMID 33961781]; NTNG1 (BioGRID) [PMID 33961781]; NTRK1 (BioGRID) [PMID 25921289]; OTUB1 (IntAct) [PMID 26752685]; PAK6 (IntAct/BioGRID) [PMID 21988832]; PARP1 (BioGRID) [PMID 35013556]; PAWR (BioGRID) [PMID 22863883]; PCID2 (BioGRID) [PMID 26344197]; PDAP1 (BioGRID) [PMID 35831314]; PDGFRA (BioGRID/HPRD) [PMID 9819414]; PDGFRB (BioGRID/HPRD) [PMID 9819414].
SNX2 interacts with PDXK (BioGRID) [PMID 26344197]; PEX14 (BioGRID) [PMID 34079125]; PLEKHA4 (BioGRID) [PMID 31091453]; PLIN3 (IntAct/BioGRID) [PMID 32296183]; PMAIP1 (BioGRID) [PMID 32913203]; PNKP (IntAct/BioGRID) [PMID 32296183]; POTEB3 (IntAct/BioGRID) [PMID 28514442]; PPAT (BioGRID) [PMID 26344197]; PRKN (BioGRID) [PMID 35256949, 35509820]; PRUNE2 (BioGRID) [PMID 33961781]; RAB11A (BioGRID) [PMID 34079125, 37232246]; RAB25 (BioGRID) [PMID 37232246]; RAB35 (BioGRID) [PMID 34079125]; RAB4A (BioGRID) [PMID 34079125, 37232246]; RAB5A (BioGRID) [PMID 34079125]; RAB5C (BioGRID) [PMID 34079125]; RAB7A (BioGRID) [PMID 34432599, 35831314]; RAB9A (BioGRID) [PMID 34079125]; RAPH1 (BioGRID) [PMID 35831314]; RBM4B (BioGRID) [PMID 35831314]; RDX (BioGRID) [PMID 22863883]; RHOG (BioGRID) [PMID 31871319]; RHOH (BioGRID) [PMID 31871319]; RNF40 (BioGRID) [PMID 26344197]; RTN4 (BioGRID) [PMID 26344197].
SNX2 interacts with RUVBL2 (BioGRID) [PMID 26344197]; SAR1B (BioGRID) [PMID 35271311]; SDF2L1 (BioGRID) [PMID 35271311]; SEC24A (BioGRID) [PMID 35831314]; SFXN2 (BioGRID) [PMID 26186194]; SHMT1 (BioGRID) [PMID 22863883]; SLC12A3 (BioGRID) [PMID 33961781]; SMN1 (IntAct) [PMID 32814053]; SMN2 (IntAct) [PMID 32814053]; SNX1 (IntAct/BioGRID/HPRD) [PMID 9819414, 11102511, 28514442, 33961781, 35271311, 35831314]; SNX27 (BioGRID) [PMID 35831314]; SNX3 (BioGRID) [PMID 35831314]; SNX32 (IntAct/BioGRID) [PMID 28514442, 32296183, 33961781]; SNX4 (BioGRID/HPRD) [PMID 9819414, 35271311, 35831314]; SNX5 (BioGRID) [PMID 21988832, 26344197, 35271311, 35831314]; SNX6 (IntAct/BioGRID/HPRD) [PMID 11279102, 21988832, 22863883, 22939629, 26344197, 32296183 and 3 more]; SPATA2 (BioGRID) [PMID 33961781]; STAT1 (BioGRID) [PMID 22863883]; STIP1 (BioGRID) [PMID 33239621]; STX6 (BioGRID) [PMID 34079125]; STX7 (BioGRID) [PMID 34079125]; TBC1D15 (BioGRID) [PMID 22863883]; TBC1D5 (BioGRID) [PMID 35831314]; TBCD (BioGRID) [PMID 22863883]; TDG (BioGRID) [PMID 35831314].
SNX2 interacts with TFRC (BioGRID) [PMID 34709727]; TGOLN2 (IntAct/BioGRID) [PMID 29568061]; TIPARP (BioGRID) [PMID 35439318]; TMEM17 (IntAct/BioGRID) [PMID 26638075]; TMEM239 (IntAct/BioGRID) [PMID 32296183]; TP53 (BioGRID) [PMID 32807901]; TPP2 (BioGRID) [PMID 35271311]; TREML2 (IntAct/BioGRID) [PMID 26186194, 28514442, 33961781]; TRIM17 (IntAct/BioGRID) [PMID 28514442]; TRIM33 (BioGRID) [PMID 36261009]; TRIM56 (BioGRID) [PMID 35831314]; TRIM67 (BioGRID) [PMID 36215168]; TSC22D1 (IntAct) [PMID 17353931]; TSN (BioGRID) [PMID 26344197]; USP46 (IntAct/BioGRID) [PMID 26186194, 28514442, 33961781]; VAPB (IntAct/BioGRID) [PMID 26186194, 28514442, 33961781]; VPS26A (IntAct/BioGRID) [PMID 11102511, 15078903, 26344197, 35831314]; VPS26B (BioGRID) [PMID 26344197, 35831314]; VPS29 (IntAct/BioGRID) [PMID 11102511, 22863883, 22939629, 26344197, 35831314]; VPS35 (IntAct/BioGRID) [PMID 11102511, 22863883, 22939629, 26344197, 35831314]; WASHC3 (BioGRID) [PMID 33961781]; WASHC5 (IntAct) [PMID 28514442]; WDFY1 (BioGRID) [PMID 26344197]; YIF1A (IntAct/BioGRID) [PMID 32296183]; YWHAG (IntAct/BioGRID) [PMID 36931259].
SNX2 interacts with YWHAH (IntAct/BioGRID) [PMID 36931259]; YWHAQ (IntAct/BioGRID) [PMID 36931259]; ZDHHC18 (BioGRID) [PMID 30658672]; ZDHHC23 (BioGRID) [PMID 30658672]; ZNF202 (IntAct/BioGRID) [PMID 21988832]; ZRANB1 (BioGRID) [PMID 33853758, 35944360].
SNX2 is in a complex with EGFR (CORUM) [PMID 9819414]; INSR (CORUM) [PMID 9819414]; LEPR (CORUM) [PMID 9819414]; PDGFRA (CORUM) [PMID 9819414]; SNX1 (CORUM) [PMID 9819414, 11102511, 16732284]; SNX4 (CORUM) [PMID 9819414]; VPS26A (CORUM) [PMID 11102511, 16732284]; VPS26B (CORUM) [PMID 11102511]; VPS29 (CORUM) [PMID 11102511, 16732284]; VPS35 (CORUM) [PMID 11102511, 16732284].